Organism: Mus musculus
Source: Rat Genome Database disease ontology annotations
Further genes annotated only to more specific terms: 1931
Evidence codes: IMP mutant phenotype; ISO sequence orthology

Genes annotated directly (8):
- Epas1 (endothelial PAS domain protein 1): IMP PMID:14608355
- Ski (ski proto-oncogene): ISO from CTD PMID:9284043
- Abl1 (Abl proto-oncogene 1, non-receptor tyrosine kinase): ISO from CTD PMID:28288113
- Tmco1 (transmembrane and coiled-coil domains 1): ISO from CTD PMID:20018682
- Foxc2 (forkhead box C2): ISO from CTD PMID:9106663
- Por (cytochrome p450 oxidoreductase): ISO PMID:15793702
- Tgfb2 (transforming growth factor, beta 2): ISO from CTD PMID:9217007
- Rarg (retinoic acid receptor, gamma): ISO from CTD PMID:9142499

Disease: Musculoskeletal Abnormalities
Congenital structural abnormalities and deformities of the musculoskeletal system.
Identifier: DOID:9005004
Synonyms: Musculoskeletal Abnormality
Parent terms: is a musculoskeletal system disease; is a Congenital Abnormalities
Child terms with annotated genes: campomelic dysplasia (1); ZTTK syndrome (1); acromesomelic dysplasia, Grebe type (1); CLOVES syndrome (3); Kleefstra syndrome 2 (1); laryngomalacia (69); arthrogryposis multiplex congenita (119); microcephaly, short stature, and limb abnormalities (1); Stolerman neurodevelopmental syndrome (2); Klippel-Feil syndrome (8); gastroschisis (11); synostosis (328); Hajdu-Cheney syndrome (3); Immunoskeletal Dysplasia with Neurodevelopmental Abnormalities (1); Cohen-Gibson Syndrome (1); Funnel Chest (130); Imagawa-Matsumoto Syndrome (1); NEUROFACIOSKELETAL SYNDROME WITH OR WITHOUT RENAL AGENESIS (1); OPHTHALMOPLEGIA, EXTERNAL, WITH RIB AND VERTEBRAL ANOMALIES (1); NEURODEVELOPMENTAL DISORDER WITH POOR GROWTH AND SKELETAL ANOMALIES (1); Tracheobronchomalacia (25); Intellectual Developmental Disorder with Nasal Speech, Dysmorphic Facies, and Variable Skeletal Anomalies (1); congenital heart defects and skeletal malformations syndrome (1); Pectus Carinatum (86); Sacral Agenesis with Vertebral Anomalies (1); NEURODEVELOPMENTAL DISORDER WITH HYPOTONIA, DYSMORPHIC FACIES, AND SKELETAL ANOMALIES, WITH OR WITHOUT SEIZURES (1); Congenital Hip Dislocation (111); Absent Patella (1); Congenital Limb Deformities (699); INTELLECTUAL DEVELOPMENTAL DISORDER WITH SHORT STATURE AND VARIABLE SKELETAL ANOMALIES (1); Steel Syndrome (1); NEURODEVELOPMENTAL DISORDER WITH NEUROMUSCULAR AND SKELETAL ABNORMALITIES (1); Craniofacial Abnormalities (1635); Short stature with nonspecific skeletal abnormalities (6)
